GO term: vagus nerve development
Species: Rattus norvegicus
Database: Gene Ontology annotations
Description: The process whose specific outcome is the progression of the vagus nerve over time, from its formation to the mature structure. This nerve is primarily sensory but also has visceromotor components. It originates in the brain stem and controls many autonomic functions of the heart, lungs, stomach, pharynx, larynx, trachea, esophagus and other gastrointestinal tract components. It controls some motor functions such as speech. The sensory branches mediate sensation from the pharynx, larynx, thorax and abdomen; it also innervates taste buds in the epiglottis.
Identifier: GO:0021564
Synonyms: cranial nerve X development
Parent terms: is a cranial nerve development; part of preganglionic parasympathetic fiber development
Child terms with annotated genes: vagus nerve morphogenesis (2)
Aspect: biological process
Evidence codes: ISO sequence orthology

Genes annotated directly (1):
- Nav2 (neuron navigator 2): acts upstream of or within, ISO

Further genes annotated to more specific terms (2):
Plxna4 Tbx1
